# GPI-anchor transamidase complex

Organism: Macaca mulatta
Source: Gene Ontology annotations
Aspect: cellular component
Evidence codes: IBA biological aspect of ancestor; IEA electronic annotation

An enzyme complex which in humans and yeast consists of at least five proteins; for example, the complex contains GAA1, GPI8, PIG-S, PIG-U, and PIG-T in human, and Gaa1p, Gab1p, Gpi8p, Gpi16p, and Gpi17p in yeast. Catalyzes the posttranslational attachment of the carboxy-terminus of a precursor protein to a GPI-anchor.

Genes annotated directly (1):
- PIGS (phosphatidylinositol glycan anchor biosynthesis class S): part of, IBA; IEA

Genes annotated directly: part of, IEA; IBA (4):
- PIGK (phosphatidylinositol glycan anchor biosynthesis class K)
- PIGT (phosphatidylinositol glycan anchor biosynthesis class T)
- GPAA1 (glycosylphosphatidylinositol anchor attachment 1)
- PIGU (phosphatidylinositol glycan anchor biosynthesis class U)

Identifier: GO:0042765
Synonyms: GPIT complex
Parent terms: is a caspase complex; is a membrane protein complex; is a endoplasmic reticulum protein-containing complex; is a transferase complex; part of endoplasmic reticulum membrane
